Gene list: regulation of activated T cell proliferation
Species: Homo sapiens
Database: Harmonizome dataset GO Biological Process Annotations 2023
Description: Any process that modulates the frequency, rate or extent of activated T cell proliferation. (Gene Ontology, GO_0046006)
Link: http://amigo.geneontology.org/amigo/term/GO_0046006
Set type: biological process
Association: gene-biological process associations from curated gene annotations
Measurement: association by literature curation

Genes (34):
- AGER (advanced glycosylation end-product specific receptor)
- BTN2A2 (butyrophilin subfamily 2 member A2)
- CD24 (CD24 molecule)
- CD274 (CD274 molecule)
- CLC (Charcot-Leyden crystal galectin)
- CRTAM (cytotoxic and regulatory T cell molecule)
- FADD (Fas associated via death domain)
- FOXP3 (forkhead box P3)
- HHLA2 (HHLA2 member of B7 family)
- HMGB1 (high mobility group box 1)
- ICOSLG (inducible T cell costimulator ligand)
- IDO1 (indoleamine 2,3-dioxygenase 1)
- IGF1 (insulin like growth factor 1)
- IGF2 (insulin like growth factor 2)
- IGFBP2 (insulin like growth factor binding protein 2)
- IL12B (interleukin 12B)
- IL12RB1 (interleukin 12 receptor subunit beta 1)
- IL18 (interleukin 18)
- IL2 (interleukin 2)
- IL23A (interleukin 23 subunit alpha)
- IL23R (interleukin 23 receptor)
- LGALS9 (galectin 9)
- LILRB4 (leukocyte immunoglobulin like receptor B4)
- PDCD1LG2 (programmed cell death 1 ligand 2)
- PPP3CA (protein phosphatase 3 catalytic subunit alpha)
- PRKAR1A (protein kinase cAMP-dependent type I regulatory subunit alpha)
- PRNP (prion protein (Kanno blood group))
- PYCARD (PYD and CARD domain containing)
- RC3H1 (ring finger and CCCH-type domains 1)
- RIPK3 (receptor interacting serine/threonine kinase 3)
- RPS3 (ribosomal protein S3)
- SCRIB (scribble planar cell polarity protein)
- TMIGD2 (transmembrane and immunoglobulin domain containing 2)
- TNFSF9 (TNF superfamily member 9)
